Organism: Mus musculus
Source: Gene Ontology annotations
Aspect: biological process
Evidence codes: IEA electronic annotation; ISO sequence orthology; ISS sequence or structural similarity

Genes annotated directly (2):
- Fut7 (fucosyltransferase 7): involved in, ISO
- Fut9 (fucosyltransferase 9): involved in, ISS; IEA; ISO

Further genes annotated to more specific terms (20):
- Ptafr (platelet-activating factor receptor)
- Chst2 (carbohydrate sulfotransferase 2)
- Cxcl12 (C-X-C motif chemokine ligand 12)
- Ccl21b (C-C motif chemokine ligand 21B (leucine))
- Itga4 (integrin alpha 4)
- Elane (elastase, neutrophil expressed)
- Chst4 (carbohydrate sulfotransferase 4)
- St3gal4 (ST3 beta-galactoside alpha-2,3-sialyltransferase 4)
- Ccl28 (C-C motif chemokine ligand 28)
- Sell (selectin, lymphocyte)
- Capn1 (calpain 1)
- Gp1ba (glycoprotein 1b, alpha polypeptide)
- Ccl25 (C-C motif chemokine ligand 25)
- Ccl21a (C-C motif chemokine ligand 21 (serine))
- Ccr2 (C-C motif chemokine receptor 2)
- Sele (selectin, endothelial cell)
- Gcnt1 (glucosaminyl (N-acetyl) transferase 1, core 2)
- Pawr (pro-apoptotic WT1 regulator)
- Selp (selectin, platelet)
- Fut4 (fucosyltransferase 4)

GO term: regulation of leukocyte tethering or rolling
Any process that modulates the frequency, rate or extent of leukocyte tethering or rolling.
Identifier: GO:1903236
Parent terms: is a regulation of cellular extravasation; is a regulation of leukocyte adhesion to vascular endothelial cell
Regulates: regulates leukocyte tethering or rolling
Child terms with annotated genes: negative regulation of leukocyte tethering or rolling (6); positive regulation of leukocyte tethering or rolling (15)
